microRNA set: spindle pole centrosome (GO:0031616)
Species: Mus musculus
Database: miEAA, GO Annotations indirect mature

microRNAs (36):
mmu-miR-3470b mmu-miR-3087-3p mmu-miR-377-3p mmu-miR-5101 mmu-miR-1199-5p mmu-miR-686 mmu-miR-297c-5p mmu-miR-297a-5p mmu-miR-582-5p mmu-miR-466o-3p mmu-miR-511-3p mmu-miR-466f-3p mmu-miR-3085-3p mmu-let-7b-5p mmu-miR-204-5p mmu-miR-3473c mmu-miR-362-3p mmu-miR-297b-5p mmu-miR-3113-5p mmu-miR-26a-5p mmu-miR-466i-3p mmu-miR-484 mmu-miR-342-3p mmu-miR-136-5p mmu-miR-329-3p
mmu-miR-1900 mmu-miR-129-5p mmu-miR-669f-3p mmu-miR-466q mmu-miR-3064-5p mmu-miR-5123 mmu-miR-1896 mmu-miR-466m-3p mmu-miR-450b-5p mmu-miR-324-3p mmu-miR-301b-3p
